# MP_ENLARGED_LATERAL_VENTRICLES

Organism: Mus musculus
Source: MSigDB 2026.2.Mm, Mammalian Phenotype Ontology

increased size of the cavity in each of the cerebral hemispheres derived from the cavity of the embryonic neural tube; they are separated from each other by the septum pellucidum, and each communicates with the third ventricle by the foramen of Monro, through which also the choroid plexuses of the lateral ventricles become continuous with that of the third ventricle

Members (88):
- Adgra2 (adhesion G protein-coupled receptor A2)
- Aff3 (AF4/FMR2 family, member 3)
- Ak7 (adenylate kinase 7)
- Ank2 (ankyrin 2, brain)
- Ap4e1 (adaptor-related protein complex AP-4, epsilon 1)
- Arfgef1 (ARF guanine nucleotide exchange factor 1)
- Arid1b (AT-rich interaction domain 1B)
- Arl2bp (ADP-ribosylation factor-like 2 binding protein)
- Asns (asparagine synthetase)
- Aspa (aspartoacylase)
- Aspm (abnormal spindle microtubule assembly)
- Atp1b2 (ATPase, Na+/K+ transporting, beta 2 polypeptide)
- Atxn1l (ataxin 1-like)
- B4galt2 (UDP-Gal:betaGlcNAc beta 1,4- galactosyltransferase, polypeptide 2)
- Bbs1 (Bardet-Biedl syndrome 1)
- Bbs2 (Bardet-Biedl syndrome 2)
- Bbs4 (Bardet-Biedl syndrome 4)
- Bbs5 (Bardet-Biedl syndrome 5)
- Bbs7 (Bardet-Biedl syndrome 7)
- Bicd2 (BICD cargo adaptor 2)
- Bloc1s2 (biogenesis of lysosomal organelles complex-1, subunit 2)
- Cables1 (CDK5 and Abl enzyme substrate 1)
- Cacna1c (calcium channel, voltage-dependent, L type, alpha 1C subunit)
- Ccdc39 (coiled-coil domain containing 39)
- Ccdc65
- Cd247 (CD247 antigen)
- Cdon (cell adhesion associated, oncogene regulated)
- Chl1 (cell adhesion molecule L1-like)
- Clcn3 (chloride channel, voltage-sensitive 3)
- Clxn (calaxin)
- Csf1r (colony stimulating factor 1 receptor)
- Dnaaf2 (dynein, axonemal assembly factor 2)
- Dnah5 (dynein, axonemal, heavy chain 5)
- Dscam (DS cell adhesion molecule)
- Efcab3 (EF-hand calcium binding domain 3)
- Eif4h (eukaryotic translation initiation factor 4H)
- Eml1 (echinoderm microtubule associated protein like 1)
- Fes (Fes proto-oncogene, tyrosine kinase)
- Fgfr2 (fibroblast growth factor receptor 2)
- Fscn1 (fascin actin-bundling protein 1)
- Fzd3 (frizzled class receptor 3)
- Gdpd3 (glycerophosphodiester phosphodiesterase domain containing 3)
- Hoatz (HOATZ cilia and flagella associated protein)
- Hsd17b2 (hydroxysteroid (17-beta) dehydrogenase 2)
- Hsf2 (heat shock factor 2)
- Htt (huntingtin)
- Immt (inner membrane protein, mitochondrial)
- Jhy (junctional cadherin complex regulator)
- Katnip (katanin interacting protein)
- Kdm4b (lysine (K)-specific demethylase 4B)
- Lbr (lamin B receptor)
- Lrrc4b (leucine rich repeat containing 4B)
- Lztfl1 (leucine zipper transcription factor-like 1)
- Map1b (microtubule-associated protein 1B)
- Mkks (McKusick-Kaufman syndrome)
- Mvp (major vault protein)
- Naa10 (N(alpha)-acetyltransferase 10, NatA catalytic subunit)
- Ncald (neurocalcin delta)
- Nfix (nuclear factor I/X)
- Npas3 (neuronal PAS domain protein 3)
- Nr2f1 (nuclear receptor subfamily 2, group F, member 1)
- Nrdc (nardilysin convertase)
- Odad3 (outer dynein arm docking complex subunit 3)
- Pdcd6ip (programmed cell death 6 interacting protein)
- Pde11a (phosphodiesterase 11A)
- Phgdh (3-phosphoglycerate dehydrogenase)
- Ppm1l (protein phosphatase 1 (formerly 2C)-like)
- Prickle1 (prickle planar cell polarity protein 1)
- Ptpn9 (protein tyrosine phosphatase, non-receptor type 9)
- Rnd3 (Rho family GTPase 3)
- Rsph9 (radial spoke head 9 homolog (Chlamydomonas))
- Sdccag8 (serologically defined colon cancer antigen 8)
- Slc25a12 (solute carrier family 25 (mitochondrial carrier, Aralar), member 12)
- Sox2 (SRY (sex determining region Y)-box 2)
- Spag17 (sperm associated antigen 17)
- Thap11 (THAP domain containing 11)
- Tmem138 (transmembrane protein 138)
- Trip6 (thyroid hormone receptor interactor 6)
- Tsku (tsukushi, small leucine rich proteoglycan)
- Tuba1a (tubulin, alpha 1A)
- Usp18 (ubiquitin specific peptidase 18)
- Vac14 (Vac14 homolog (S. cerevisiae))
- Vangl2 (VANGL planar cell polarity 2)
- Wasf1 (WASP family, member 1)
- Wdfy3 (WD repeat and FYVE domain containing 3)
- Zc3h14 (zinc finger CCCH type containing 14)
- Zfp423 (zinc finger protein 423)
- Zic2 (zinc finger protein of the cerebellum 2)

Exact source: MP:0008535
